Organism: Escherichia coli K-12
Source: Gene Ontology annotations
Aspect: biological process
Evidence codes: IBA biological aspect of ancestor; IDA direct assay

Genes annotated directly (5):
- glyA (serine hydroxymethyltransferase): acts upstream of or within, IDA PMID:3891721
- sdaA: acts upstream of or within, IDA PMID:15155761 | involved in, IBA
- sdaB: acts upstream of or within, IDA PMID:2013569 | involved in, IBA
- tdcB: acts upstream of or within, IDA PMID:4889010 | involved in, IBA
- tdcG: involved in, IBA

GO term: L-serine catabolic process
The chemical reactions and pathways resulting in the breakdown of L-serine.
Identifier: GO:0006565
Synonyms: L-serine breakdown; L-serine catabolism; L-serine degradation
Parent terms: is a L-serine metabolic process; is a amino acid catabolic process; is a proteinogenic amino acid catabolic process
